Organism: Homo sapiens
Source: Harmonizome dataset GO Biological Process Annotations
Set type: biological process
Association: gene-biological process associations from curated gene annotations
Measurement: association by literature curation

Genes (66):
PF4V1, WNT5A, CXCR2, CXCL5, VEGFC, EDNRA, CCL2, THBS4, S100A14, CCL7, PTK2B, EDN1, CXCL6, F7, XCL1, PPBP, VEGFD, CXCL10, CREB3, ZNF580, CCR2, LBP, CXCL11, IL23A, RAC1,
F2RL1, CXCL9, ADAM10, IL6, THBS1, PLA2G7, IL6R, TMEM102, CXCL1, S100A7, CAMK1D, SERPINE1, AIF1, CXCL2, NCKAP1L, RAC2, ADAM17, C3AR1, EDN2, CCL19, CD74, CMKLR1, TNFSF14, CXCL8, EDN3,
CXCL13, CCR7, GAS6, TIRAP, IL4, CALR, RARRES2, CXCL3, CCL5, CXCL12, PTPRJ, PF4, C1QBP, CCL21, CCR1, CCL3

Set: positive regulation of leukocyte chemotaxis
Any process that activates or increases the frequency, rate, or extent of leukocyte chemotaxis. (Gene Ontology, GO_0002690)
Link: http://amigo.geneontology.org/amigo/term/GO:0002690
